# pectoral vein

Organism: Danio rerio
Source: Alliance of Genome Resources curated wild-type expression
Aspect: zebrafish anatomy

Vein from the pectoral fin that drains into the ACV just cranial to the ACV-CCV junction.

Genes expressed here (1):
- ahr2 (aryl hydrocarbon receptor 2): (Larval:Protruding-mouth, RNA in situ) PMID:12151636; (Larval:Day 4, RNA in situ) PMID:12151636

Identifier: ZFA:0005087
Synonyms: PV
Parent terms: is a anatomical entity; is a vein; part of pectoral fin blood vessel
